Organism: Rattus norvegicus
Source: miRDB v6.0
Method: targets predicted by MirTarget, scored from 50 to 100; a score above 80 is most likely real

Predicted targets, score 80 to 90 (18):
- Yae1 (YAE1 maturation factor of ABCE1)
- Serpini1 (serpin family I member 1)
- Tbl1xr1 (TBL1X/Y related 1)
- Zfp317 (zinc finger protein 317)
- Snx1 (sorting nexin 1)
- Mmgt1 (membrane magnesium transporter 1)
- Nhs (NHS actin remodeling regulator)
- Mef2a (myocyte enhancer factor 2a)
- Rsbn1l (round spermatid basic protein 1-like)
- Zfand6 (zinc finger AN1-type containing 6)
- Nemf (nuclear export mediator factor)
- Rnf14 (ring finger protein 14)
- Akirin1 (akirin 1)
- Sntb1 (syntrophin, beta 1)
- Mpdz (multiple PDZ domain crumbs cell polarity complex component)
- Ppp2r2b (protein phosphatase 2, regulatory subunit B, beta)
- Sdc4 (syndecan 4)
- C18h5orf63 (similar to human chromosome 5 open reading frame 63)

Predicted targets, score 90 to 100 (8):
- Atp6v1c1 (ATPase H+ transporting V1 subunit C1)
- Cggbp1 (CGG triplet repeat binding protein 1)
- Hoxc8 (homeobox C8)
- Il1rapl2 (interleukin 1 receptor accessory protein-like 2)
- Slc4a4 (solute carrier family 4 member 4)
- Smarce1 (SWI/SNF related BAF chromatin remodeling complex subunit E1)
- Vkorc1l1 (vitamin K epoxide reductase complex subunit 1L1)
- Zdhhc21 (zDHHC palmitoyltransferase 21)

microRNA: rno-miR-26a-3p
